Organism: Homo sapiens
Source: Enrichr library Jensen COMPARTMENTS
Set type: proteins located in a subcellular compartment
Resource: http://compartments.jensenlab.org/

Genes (63):
AICDA AIRE ARID2 ATRX CDC7 CDK9 CENPA CENPH CENPK CENPL CENPM CENPN CENPO CENPP CENPQ CENPS CENPT CENPU CENPW CHD1 DAXX DHX30 FRS2 GMNN GOLIM4
GTF2B H2AB3 H2AC18 H2AC20 H2AX H2AZ1 H2BC21 H3-3A ITGB3BP KAT2A KAT2B KAT6A MCM10 MCM5 MRC1 MRTFA NEK9 NPM1 NUCLEOLIN PLEK POLR2A PPRC1 PSIP1 RNF40 RTRAF
SETX SNHG3 SRF SSRP1 SUPT16H SUPT4H1 SUPT5H SUPT6H TCEA2 TCEANC TERF2 TONSL WDHD1

Set: FACT complex
